Organism: Homo sapiens
Source: Enrichr
Each entry lists genes read from a pathway figure of a published paper.

MYD88, MAVS, TBK1, IRF3, MFN2, CGAS, HIF1A, MTOR (PMC6213852 F1)
MAVS, ELF4, IRF3, MTOR, ATG13, TLR3 (PMC6213986 F2)
PTEN, CTLA4, ADO, MTOR, TGFBR2, FOXP3 (PMC6126897 F2)
LYN, PTPA, PTPRA, FLT3, BAD, MTOR, SHE (PMC6214138 F2)
IL6, ARG1, STAT3, CCL2, CXCL1 (PMC6214980 F7)
SMAD3, SMAD2, SMAD4, CDH1, INHBB (PMC6215878 F6)
ZNHIT1, NCOR1, GSK3B, HDAC3, HDAC1, MYCBP2, RORA (PMC6217750 F4)
CXCL8, IL32, IL16, STAT3, CXCL2, CXCL1 (PMC6217754 F1)
DAO, CDK6, CDK4, PTEN, MTOR, EGFR, SHE, MDM2 (PMC6217807 F6)
FGF7, NFATC4, FGF10, ADM, SOX9, NFATC1, KRAS, EGFR (PMC6219204 F2)
RAD51, RAD52, WRN, EXO1, MRE11, DNA2, BRCA2 (PMC6219450 F3)
EGF, STAT3, AREG, EGFR, FOXP3, JAK2 (PMC6220136 F1)
VANGL2, GSK3B, APC, LRP6, LRP5 (PMC3621569 F3)
ROCK1, ICE2, LIMK2, PFN2, RNF40, VAV3 (PMC7568723 F6)
ACHE, RNF146, NOTCH2, BDNF, PARP1, BCL2, MTOR (PMC6221911 F1)
FANCI, BLM, EXO1, XRCC4, ATM, DNA2, BRCA1, BRCA2 (PMC6226233 F1)
SRC, JUN, TRAF6, NFATC1, RUNX2 (PMC7046483 F3)
TRAF6, LBP, LY96, CD14, MMP9, VCAM1, TLR4, ICAM1 (PMC2958130 F5)
SSB, ZEB1, PRX, CDH1, PARP1, ATM, MTOR (PMC6231577 F1)
FH, IRS1, CKM, GAPDH-PS15, OGT, PDK1, GAPDH, FLNB (PMC6232757 F1)
CYP2C38, CYP2J6, CYP2C66, CYP2C65, FGF2, CYP2C29, CYP2C39 (PMC2962793 F2)
EGR1, SP1, STAT3, LIF, OSM (PMC6234768 F6)
SHH, SMO, SUFU, PTCH1, MTOR, PAWR (PMC6235681 F2)
ADIPOQ, FABP3, PPARA, LPL, ACOX1, FABP1 (PMC6236061 F1)
TGFB1, CD86, IL10, LAG3, APC, FAS, CD80, CTLA4 (PMC6237070 F1)
SMO, CDH2, ILK, CDH1, TRAF6, TGFBR2 (PMC4389820 F1)
BAX, PTEN, GAPDH-PS15, MTOR, GLI1, GAPDH (PMC6237576 F4)
CDKN1C, CDKN2A, CDKN2B, CDK1, DYRK1A, FOXM1 (PMC6239977 F2)
NIN, APC, STK36, SMO, SUFU (PMC6240570 F1)
RRM2B, FAS, HTRA2, BAX, ATM, ATR, MDM2 (PMC3268188 F2)
IL1B, IL10, IL6, ARG1, IL16, IFNG (PMC6240956 F3)
CHKB, CLPS, GNPAT, DGKA, LPCAT2, APOH, CD36, LPA (PMC6244246 F5)
BMP2, SCX, TNMD, ALOX15, FPR1, IGF1, RUNX2 (PMC7705468 F2)
YWHAE, FAS, MYC, PTH2, PTEN, ABL1 (PMC6245347 F4)
CASP8, BAD, CDH1, BAX, PTEN, MTOR, EGFR, VEGFA (PMC6245348 F6)
TRO, IGFBP1, CXCR6, PRL, CXCL16 (PMC6365678 F7)
FIS1, PPARA, APC, SMAD4, BAMBI, SOST, NLK (PMC4330251 F3)
CETP, TG, ABCA1, ABCG1, LCAT, SCARB1 (PMC6245940 F4)
NRAS, GAB2, KRAS, GRB2, MTOR, CBL, JAK2 (PMC6245977 F1)
SFRP5, APC, LRP1, LRP6, LRP5 (PMC6247401 F6)

Collection: PFOCR Pathways 2023
